Organism: Mus musculus
Source: Gene Ontology annotations
Aspect: biological process
Evidence codes: IEA electronic annotation

Genes annotated directly (1):
- Slc25a3: involved in, IEA

GO term: mitochondrial phosphate ion transmembrane transport
The process in which a phosphate ion is transported across a mitochondrial membrane, into or out of the mitochondrion.
Identifier: GO:1990547
Parent terms: is a phosphate ion transmembrane transport
